Relations of Homo sapiens MTA3 in curated interaction databases, through Pathway Commons

MTA3 interacts with ACRBP (BioGRID) [PMID 33961781]; ACTR6 (IntAct) [PMID 26028330]; AKT1 (IntAct/BioGRID) [PMID 25640309]; ANG (IntAct) [PMID 28777577]; AR (BioGRID) [PMID 33640491]; ARID4B (BioGRID) [PMID 24981860]; ARNT (IntAct/BioGRID) [PMID 21988832]; ATM (IntAct/BioGRID) [PMID 25640309]; ATP6V1G1 (BioGRID) [PMID 33961781]; AURKA (IntAct/BioGRID) [PMID 25640309]; AURKAIP1 (IntAct) [PMID 26028330]; BAG4 (IntAct/BioGRID) [PMID 25640309]; BCAR3 (IntAct/BioGRID) [PMID 25640309]; BCAS3 (IntAct) [PMID 26028330]; BCL11A (BioGRID) [PMID 24981860]; BCL11B (BioGRID) [PMID 24981860, 33961781]; BCL6 (BIND/BioGRID) [PMID 15454082, 17545502]; BCLAF1 (IntAct) [PMID 26028330]; BEND3 (BioGRID) [PMID 33961781]; BPTF (BioGRID) [PMID 24981860]; BRD2 (BioGRID) [PMID 31753913]; BRD3 (BioGRID) [PMID 30554943]; BRD4 (BioGRID) [PMID 30554943, 32416067]; BRMS1L (BioGRID) [PMID 24981860]; BTF3 (BioGRID) [PMID 33644029].
MTA3 interacts with BUD13 (BioGRID) [PMID 33961781]; C17orf49 (BioGRID) [PMID 24981860]; C9orf78 (BioGRID) [PMID 35241646]; CCDC71 (BioGRID) [PMID 34780483]; CDC5L (IntAct) [PMID 20467437]; CDH1 (IntAct) [PMID 25640309]; CDH2 (IntAct) [PMID 26028330]; CDK11A (BioGRID) [PMID 36736316]; CDK11B (BioGRID) [PMID 36736316]; CDK13 (BioGRID) [PMID 22939629]; CDK2AP1 (IntAct/BioGRID) [PMID 21258344, 24981860, 25123934, 26496610, 33961781]; CDK2AP2 (IntAct/BioGRID) [PMID 21258344, 33283408]; CDK7 (IntAct/BioGRID) [PMID 29568061]; CDK8 (IntAct/BioGRID) [PMID 29568061]; CDKN2C (IntAct/BioGRID) [PMID 25640309]; CGB2 (IntAct/BioGRID) [PMID 28514442, 33961781]; CHAF1A (BioGRID) [PMID 24981860]; CHAF1B (BioGRID) [PMID 24981860]; CHD3 (IntAct/DIP/BioGRID/HPRD) [PMID 12705869, 24981860, 25150861, 26344197, 28977666]; CHD4 (IntAct/DIP/BioGRID) [PMID 21258344, 22075476, 24981860, 25150861, 26028330, 26344197 and 3 more]; CHD5 (BioGRID) [PMID 24981860, 25247294]; CIC (BioGRID) [PMID 29844126]; CIT (BioGRID) [PMID 31586073]; CTBP1 (IntAct) [PMID 31041561]; CUL3 (BioGRID) [PMID 35563538].
MTA3 interacts with CUL4B (BioGRID) [PMID 34026424]; DDB1 (BioGRID) [PMID 34026424]; DPY30 (BioGRID) [PMID 24981860]; DSCAM (IntAct) [PMID 35914814]; DYRK1A (IntAct) [PMID 35914814]; EED (BioGRID) [PMID 24981860]; EEF1AKMT3 (BioGRID) [PMID 33961781]; EHMT2 (IntAct) [PMID 26028330]; EIF3D (BioGRID) [PMID 33961781]; ELAVL1 (BioGRID) [PMID 19322201]; ERCC6 (BioGRID) [PMID 31722399]; ESR1 (IntAct/BioGRID) [PMID 31527615]; ESR2 (BioGRID) [PMID 29509190]; EZH2 (BioGRID) [PMID 24981860, 27634302]; FAM219A (IntAct/BioGRID) [PMID 26186194, 28514442, 33961781]; FBXL14 (IntAct) [PMID 26028330]; FGFR2 (IntAct/BioGRID) [PMID 25640309]; FGFR4 (IntAct/BioGRID) [PMID 25640309]; FOXK2 (BioGRID) [PMID 27773593]; FZR1 (BioGRID) [PMID 25640309]; GAS2L2 (BioGRID) [PMID 33961781]; GATA3 (IntAct/BioGRID) [PMID 26028330, 34026424]; GATA4 (BioGRID) [PMID 35182466]; GATAD1 (BioGRID) [PMID 24981860]; GATAD2A (IntAct/DIP/BioGRID) [PMID 21258344, 24981860, 25150861, 26344197, 28514442, 33961781].
MTA3 interacts with GATAD2B (IntAct/DIP/BioGRID) [PMID 21258344, 24981860, 25150861, 26186194, 26344197, 28514442 and 1 more]; GRB2 (HPRD) [PMID 11483358]; GSE1 (BioGRID) [PMID 21258344]; H2AX (BioGRID) [PMID 28242625]; H3-3A (BioGRID) [PMID 36089195]; H3-3B (BioGRID) [PMID 36089195]; H3C1 (IntAct/BioGRID) [PMID 29568061, 33961781, 34079125, 36089195]; H3C10 (IntAct/BioGRID) [PMID 29568061, 33961781, 34079125, 36089195]; H3C11 (IntAct/BioGRID) [PMID 29568061, 33961781, 34079125, 36089195]; H3C12 (IntAct/BioGRID) [PMID 29568061, 33961781, 34079125, 36089195]; H3C2 (IntAct/BioGRID) [PMID 29568061, 33961781, 34079125, 36089195]; H3C3 (IntAct/BioGRID) [PMID 29568061, 33961781, 34079125, 36089195]; H3C4 (IntAct/BioGRID) [PMID 29568061, 33961781, 34079125, 36089195]; H3C6 (IntAct/BioGRID) [PMID 29568061, 33961781, 34079125, 36089195]; H3C7 (IntAct/BioGRID) [PMID 29568061, 33961781, 34079125, 36089195]; H3C8 (IntAct/BioGRID) [PMID 29568061, 33961781, 34079125, 36089195]; HAT1 (BioGRID) [PMID 24981860]; HDAC1 (IntAct/DIP/BioGRID/HPRD) [PMID 12705869, 18451879, 21258344, 22075476, 23752268, 24981860 and 8 more]; HDAC2 (IntAct/DIP/BioGRID/HPRD) [PMID 12705869, 18451879, 21258344, 23752268, 24981860, 25150861 and 5 more]; HJURP (BioGRID) [PMID 24981860]; HMG20A (BioGRID) [PMID 21258344]; HMG20B (BioGRID) [PMID 21258344]; HMGXB4 (BioGRID) [PMID 24981860]; HNRNPA2B1 (BioGRID) [PMID 22863883]; HNRNPL (BioGRID) [PMID 28611215].
MTA3 interacts with IGF1R (IntAct/BioGRID) [PMID 25640309]; IKZF1 (IntAct/BioGRID) [PMID 28514442, 33961781]; JUN (BioGRID) [PMID 21196933]; KDM1A (IntAct/BioGRID) [PMID 19703393, 21937684, 26028330]; KDM5B (BioGRID) [PMID 21937684]; KIF14 (BioGRID) [PMID 31586073]; KLF12 (IntAct/BioGRID) [PMID 35140242]; KLF3 (IntAct/BioGRID) [PMID 35140242]; KMT2E (IntAct) [PMID 26028330]; KPNA1 (IntAct/BioGRID) [PMID 26496610, 33961781]; KPNA5 (BioGRID) [PMID 33961781]; LIN37 (BioGRID) [PMID 24981860]; LIN52 (BioGRID) [PMID 24981860]; LIN9 (BioGRID) [PMID 24981860]; MAD2L1 (BioGRID) [PMID 33961781]; MBD2 (IntAct/BioGRID) [PMID 21258344, 24981860, 26344197]; MBD3 (IntAct/BioGRID/HPRD) [PMID 12705869, 21258344, 24981860, 25123934, 26028330, 26344197]; MBD3L1 (IntAct/BioGRID) [PMID 26186194, 28514442, 33961781]; MBD3L2 (BioGRID) [PMID 33961781]; MED31 (BioGRID) [PMID 35271311]; MEPCE (BioGRID) [PMID 29845934]; MRPL22 (BioGRID) [PMID 24981860]; MTA1 (IntAct/DIP/BioGRID) [PMID 21258344, 24981860, 25150861, 26344197]; MTA2 (IntAct/DIP/BioGRID/HPRD) [PMID 12705869, 21258344, 24981860, 25150861, 26344197]; MTF2 (BioGRID) [PMID 24981860].
MTA3 interacts with MYBL2 (BioGRID) [PMID 24981860]; NACC2 (BioGRID) [PMID 22926524]; NANOG (BioGRID) [PMID 26687479]; NCOA3 (IntAct) [PMID 26028330]; NOTCH2 (IntAct/BioGRID) [PMID 25640309]; PADI6 (IntAct) [PMID 26028330]; PARP1 (IntAct/BioGRID) [PMID 25640309, 35013556]; PHF1 (BioGRID) [PMID 24981860, 29846670]; PHF12 (BioGRID) [PMID 24981860]; PHF20L1 (IntAct/BioGRID) [PMID 26186194, 28514442]; PLCH1 (IntAct) [PMID 26028330]; PLEKHA4 (BioGRID) [PMID 31091453]; POLR1F (IntAct) [PMID 26028330]; PRKN (BioGRID) [PMID 35509820]; PWWP2A (BioGRID) [PMID 24981860]; RAD21 (BioGRID) [PMID 22075476]; RB1 (IntAct/BioGRID) [PMID 34591612]; RBBP4 (IntAct/DIP/BioGRID/HPRD) [PMID 12705869, 21258344, 24981860, 25150861, 26344197, 27705803 and 3 more]; RBBP7 (IntAct/DIP/BioGRID/HPRD) [PMID 12705869, 21258344, 24981860, 25150861, 26028330, 26186194 and 4 more]; RBPJ (BioGRID) [PMID 36129980]; RBX1 (BioGRID) [PMID 34026424]; RCOR1 (BioGRID) [PMID 21258344]; RCOR3 (BioGRID) [PMID 21258344]; SALL1 (BioGRID) [PMID 33961781]; SALL4 (BioGRID) [PMID 33961781].
MTA3 interacts with SAP130 (BioGRID) [PMID 24981860]; SAP30 (BioGRID) [PMID 24981860]; SHPRH (BioGRID) [PMID 24981860]; SIN3A (BioGRID) [PMID 24981860]; SIN3B (BioGRID) [PMID 24981860]; SMARCA1 (BioGRID) [PMID 24981860]; SMARCA5 (BioGRID) [PMID 24981860]; SMARCAD1 (BioGRID) [PMID 21549307]; SOX2 (IntAct/BioGRID) [PMID 23667531]; SOX5 (IntAct/BioGRID) [PMID 35140242]; SOX6 (IntAct/BioGRID) [PMID 35140242]; SSRP1 (BioGRID) [PMID 35271311]; STMN2 (BioGRID) [PMID 33961781]; SUDS3 (BioGRID) [PMID 24981860]; SUZ12 (BioGRID) [PMID 24981860, 27634302]; TCF19 (IntAct/BioGRID) [PMID 28514442, 33961781]; TCF20 (IntAct/BioGRID) [PMID 26496610]; TERF2IP (BioGRID) [PMID 34079125]; TFAP4 (BioGRID) [PMID 19505873]; TGFB1 (IntAct/BioGRID) [PMID 25640309]; THRAP3 (IntAct) [PMID 26028330]; THRSP (BioGRID) [PMID 33961781]; TIPARP (BioGRID) [PMID 35439318]; TRDN (IntAct) [PMID 26028330]; TRMU (IntAct) [PMID 26028330].
MTA3 interacts with TRPS1 (BioGRID) [PMID 33961781]; TSG101 (IntAct/BioGRID) [PMID 25640309]; TUBB (IntAct) [PMID 26028330]; USP43 (BioGRID) [PMID 30135474]; ZBTB2 (BioGRID) [PMID 33301849]; ZFPM2 (BioGRID) [PMID 18067919]; ZMYND8 (IntAct/BioGRID) [PMID 25593309, 26496610, 31753913]; ZNF217 (IntAct) [PMID 26028330]; ZNF219 (IntAct/BioGRID) [PMID 24981860, 26186194, 28514442, 33961781]; ZNF296 (BioGRID) [PMID 24981860]; ZNF512B (BioGRID) [PMID 24981860, 33961781]; ZNF800 (IntAct/BioGRID) [PMID 28514442, 33961781]; ZNF827 (IntAct/DIP/BioGRID) [PMID 25150861]; ZNRD2 (BioGRID) [PMID 33961781]; ZRANB1 (BioGRID) [PMID 35944360].
MTA3 is in a complex with BCL6 (CORUM) [PMID 15454082]; CHD3 (IntAct) [PMID 14681455, 16428440, 21734722, 23340908, 23791785, 24920672 and 2 more]; CHD4 (IntAct/CORUM) [PMID 9885572, 14681455, 15454082, 16428440, 21734722, 23340908 and 4 more]; GATAD2A (IntAct) [PMID 14681455, 16428440, 21734722, 23340908, 23791785, 24920672 and 2 more]; GATAD2B (IntAct) [PMID 14681455, 16428440, 21734722, 23340908, 23791785, 24920672 and 2 more]; HDAC1 (IntAct/CORUM) [PMID 14681455, 15454082, 16428440, 21734722, 23340908, 23791785 and 3 more]; HDAC2 (IntAct/CORUM) [PMID 9885572, 14681455, 16428440, 21734722, 23340908, 23791785 and 3 more]; MBD2 (IntAct) [PMID 14681455, 16428440, 21734722, 23340908, 23791785, 24920672 and 2 more]; MBD3 (IntAct/CORUM) [PMID 9885572, 14681455, 15454082, 16428440, 21734722, 23340908 and 3 more]; MTA1 (IntAct/CORUM) [PMID 9885572, 14681455, 16428440, 21734722, 23340908, 23791785 and 3 more]; MTA2 (IntAct/CORUM) [PMID 14681455, 15454082, 16428440, 21734722, 23340908, 23791785 and 3 more]; RBBP4 (IntAct/CORUM) [PMID 9885572, 14681455, 16428440, 21734722, 23340908, 23791785 and 3 more]; RBBP7 (IntAct/CORUM) [PMID 9885572, 14681455, 16428440, 21734722, 23340908, 23791785 and 3 more].